# peroxisome biogenesis disorder 13A

Organism: Homo sapiens
Source: Rat Genome Database disease ontology annotations
Evidence codes: IAGP association of genotype and phenotype

A Zellweger syndrome that has material basis in homozygous mutation in the PEX14 gene on chromosome 1p36.

Genes annotated directly (1):
- PEX14 (peroxisomal biogenesis factor 14): IAGP from ClinVar; IAGP from OMIM; IAGP from ClinVar PMID:25741868; 1 more

Identifier: DOID:0080487
Synonyms: PBD13A; peroxisome biogenesis disorder 13A (Zellweger); PEX14-RELATED CONDITION
Parent terms: is a peroxisomal biogenesis disorder; is a Zellweger syndrome
